Organism: Mus musculus
Source: TargetScan Mouse
Method: predicted from conserved seed matches in 3' UTRs; 8mer sites are usually the strongest, then 7mer-m8 and 7mer-A1

Predicted targets whose best site is 7mer-1a (101):
Srsf5 Sik3 Dda1 Prtg Rnf139 Hycc2 Dlx3 Csnk1a1 Slc12a5 Ralgapb Trub1 Zfta Sap30l Cacna2d4 Hmg20a Mrpl47 Sub1 Sh2d4b Srr Pttg1 Samd5 Brd10 Sec11c Bcl7a Slc25a46
Pggt1b Slc36a4 Pde4b Elmod1 Spidr Pex14 Prcc Gspt1 Clcn3 Trp53bp1 Dnajc27 Kras Appbp2 Eif1ax Lrrc3b Pcm1 Pard6b Fgf13 Rprd1b Phldb2 Nrcam Acsl3 Cpne4 Emsy Ncam2
Bclaf1 Rasa1 Spry1 Eef1akmt2 Gan Jade1 Gse1 Paip1 Cavin2 Zfp652 Arhgef9 Ccnt2 Tbc1d1 Hnrnpul2 Srsf7 Fsbp Slitrk3 Ankrd13c Zfand5 Bclaf3 Cacna1c Hmgb2 Pde4d Usp7 Cbx4
Tomm70a Rfx7 Ncs1 Zcchc14 Vmp1 Acaca Ipo5 Cnih3 Bmf Chmp4b Fchsd2 Pgm3 Mta1 Nxph1 Mprip Ppp2r2c Ncbp3 Ube2b Tex261 Cplx1 Tmem245 Prlr Tlr4 Nras Arl4a
Ndfip1

Predicted targets whose best site is 7mer-m8 (97):
B4galt1 Srgap2 9330159F19Rik Skap2 Gnrh1 Robo1 Otud5 Ilrun Dhrs11 Mob4 Tfap2b Arl5a Txlna Ranbp9 Slc7a14 Rasgrp4 Zfhx3 Cggbp1 Klhl9 Tpd52l1 Ttbk2 Zfp609 H2az2 Tmem41b Dhx15
St8sia1 Tafa5 Mapk1 Canx Mbnl1 Prdm16 Cyp46a1 Slc72a1 Ubr3 Cyfip2 Huwe1 Sall1 Opcml Gpr85 Tbx18 Eif3a Gm9925 Zc3h12c Olig2 Sema3e Zmynd11 Agfg1 Synpo2 Fign Onecut2
Prr16 Usp32 Oxgr1 Gnai3 Trp53inp2 Pakap Cep44 Foxn3 Aftph Atp2b1 Kctd10 Vapb Iglon5 Hif3a Runx1 Ccdc178 Gnal Bcl2l11 Elavl2 Xkr7 Chd9 4930503B20Rik Ubr2 Sass6 Glp1r
Ark2c Mdh2 Armcx5 Creb1 Ypel5 Ythdf3 Epn2 Fzd8 Dpysl3 Arl8b Mpi Cul3 Khdrbs1 Celf1 Pcdh9 Ddx3x Selenoi Dnajc14 Gskip Uqcc1 Oxr1 Arpp21

Predicted targets whose best site is 8mer (141):
- 4921524J17Rik (RIKEN cDNA 4921524J17 gene)
- Actr1b (ARP1 actin-related protein 1B, centractin beta)
- Adh7 (alcohol dehydrogenase 7 (class IV), mu or sigma polypeptide)
- Alkbh3 (alkB homolog 3, alpha-ketoglutarate-dependent dioxygenase)
- Als2 (alsin Rho guanine nucleotide exchange factor)
- Arfip1 (ARF interacting protein 1)
- Arhgap26 (Rho GTPase activating protein 26)
- Arhgap35 (Rho GTPase activating protein 35)
- Arid1b (AT-rich interaction domain 1B)
- Armc1 (armadillo repeat containing 1)
- Arpc5 (actin related protein 2/3 complex, subunit 5)
- Asap1 (ArfGAP with SH3 domain, ankyrin repeat and PH domain1)
- Bcl11b (B cell leukemia/lymphoma 11B)
- Bmal1 (basic helix-loop-helix ARNT like 1)
- Brs3 (bombesin-like receptor 3)
- C2cd5 (C2 calcium-dependent domain containing 5)
- Camk2d (calcium/calmodulin-dependent protein kinase II, delta)
- Ccdc182 (coiled-coil domain containing 182)
- Cckar (cholecystokinin A receptor)
- Cdc5l (cell division cycle 5-like)
- Chd7 (chromodomain helicase DNA binding protein 7)
- Cited2 (Cbp/p300-interacting transactivator, with Glu/Asp-rich carboxy-terminal domain, 2)
- Clock (clock circadian regulator)
- Crebrf (CREB3 regulatory factor)
- Dennd5b (DENN domain containing 5B)
- Dhcr24 (24-dehydrocholesterol reductase)
- Dip2b (disco interacting protein 2 homolog B)
- Elavl1 (ELAV like RNA binding protein 1)
- Elk3 (ETS transcription factor ELK3)
- Elovl5 (ELOVL fatty acid elongase 5)
- Epb41l5 (erythrocyte membrane protein band 4.1 like 5)
- Erlin1 (ER lipid raft associated 1)
- Extl2 (exostosin-like glycosyltransferase 2)
- Fap (fibroblast activation protein)
- Fbxo43 (F-box protein 43)
- Fgf9 (fibroblast growth factor 9)
- Flrt3 (fibronectin leucine rich transmembrane protein 3)
- Gas1 (growth arrest specific 1)
- Gcc1 (golgi coiled coil 1)
- Gda (guanine deaminase)
- Gdap1 (ganglioside-induced differentiation-associated-protein 1)
- Gm16485 (predicted gene 16485)
- Gm4791 (predicted gene 4791)
- Gpbp1 (GC-rich promoter binding protein 1)
- Gprasp3 (G protein-coupled receptor associated sorting protein family member 3)
- Gtf2a1 (general transcription factor II A, 1)
- Hivep2 (human immunodeficiency virus type I enhancer binding protein 2)
- Htr7 (5-hydroxytryptamine (serotonin) receptor 7)
- Ino80c (INO80 complex subunit C)
- Ireb2 (iron responsive element binding protein 2)
- Irf2bpl (interferon regulatory factor 2 binding protein-like)
- Itpk1 (inositol 1,3,4-triphosphate 5/6 kinase)
- Kat2b (K(lysine) acetyltransferase 2B)
- Kcns2 (K+ voltage-gated channel, subfamily S, 2)
- Kctd1 (potassium channel tetramerisation domain containing 1)
- Kdelr2 (KDEL (Lys-Asp-Glu-Leu) endoplasmic reticulum protein retention receptor 2)
- Kif5b (kinesin family member 5B)
- Klf13 (Kruppel-like transcription factor 13)
- Kpna4 (karyopherin subunit alpha 4)
- Larp4b (La ribonucleoprotein 4B)
- Ldb2 (LIM domain binding 2)
- Lin28a (lin-28 homolog A)
- Lpgat1 (lysophosphatidylglycerol acyltransferase 1)
- Lratd2 (LRAT domain containing 2)
- Mafb (MAF bZIP transcription factor B)
- Marcks (myristoylated alanine rich protein kinase C substrate)
- Maz (MYC-associated zinc finger protein (purine-binding transcription factor))
- Msl2 (MSL complex subunit 2)
- Mxi1 (MAX interactor 1, dimerization protein)
- Naa60 (N(alpha)-acetyltransferase 60, NatF catalytic subunit)
- Nsun3 (NOL1/NOP2/Sun domain family member 3)
- Nt5dc3 (5'-nucleotidase domain containing 3)
- Ola1 (Obg-like ATPase 1)
- Otud4 (OTU domain containing 4)
- Pabir1 (PP2A A alpha (PPP2R1A) and B55A (PPP2R2A) interacting phosphatase regulator 1)
- Pacs1 (phosphofurin acidic cluster sorting protein 1)
- Palld (palladin, cytoskeletal associated protein)
- Pdpk1 (3-phosphoinositide dependent protein kinase 1)
- Phaf1 (phagosome assembly factor 1)
- Phospho2 (phosphatase, orphan 2)
- Pik3r3 (phosphoinositide-3-kinase regulatory subunit 3)
- Plxna1 (plexin A1)
- Pmp22 (peripheral myelin protein 22)
- Pogz (pogo transposable element with ZNF domain)
- Ppp1r9a (protein phosphatase 1, regulatory subunit 9A)
- Ppp2ca (protein phosphatase 2 (formerly 2A), catalytic subunit, alpha isoform)
- Ppwd1 (peptidylprolyl isomerase domain and WD repeat containing 1)
- Prss41 (serine protease 41)
- Ptbp3 (polypyrimidine tract binding protein 3)
- Ptchd4 (patched domain containing 4)
- Ptger4 (prostaglandin E receptor 4 (subtype EP4))
- Pura (purine rich element binding protein A)
- Rbpms (RNA binding protein gene with multiple splicing)
- Rdx (radixin)
- Rnf11 (ring finger protein 11)
- Rnf44 (ring finger protein 44)
- Rrp12 (ribosomal RNA processing 12 homolog)
- Samtor (S-adenosylmethionine sensor upstream of mTORC1)
- Septin9 (septin 9)
- Setd5 (SET domain containing 5)
- Sgpp1 (sphingosine-1-phosphate phosphatase 1)
- Sh3rf1 (SH3 domain containing ring finger 1)
- Sirpa (signal-regulatory protein alpha)
- Slc18a2 (solute carrier family 18 (vesicular monoamine), member 2)
- Slc25a12 (solute carrier family 25 (mitochondrial carrier, Aralar), member 12)
- Slc25a3 (solute carrier family 25 (mitochondrial carrier, phosphate carrier), member 3)
- Slc7a11 (solute carrier family 7 (cationic amino acid transporter, y+ system), member 11)
- Smim35 (small integral membrane protein 35)
- Smndc1 (survival motor neuron domain containing 1)
- Snx12 (sorting nexin 12)
- Sobp (sine oculis binding protein)
- Socs3 (suppressor of cytokine signaling 3)
- Sox11 (SRY (sex determining region Y)-box 11)
- Sp4 (trans-acting transcription factor 4)
- Spire1 (spire type actin nucleation factor 1)
- Srsf1 (serine and arginine-rich splicing factor 1)
- Strn3 (striatin, calmodulin binding protein 3)
- Tapt1 (transmembrane anterior posterior transformation 1)
- Tax1bp1 (Tax1 (human T cell leukemia virus type I) binding protein 1)
- Tbl1xr1 (Tbl1x/y related 1)
- Tcf4 (transcription factor 4)
- Tent2 (terminal nucleotidyltransferase 2)
- Thsd7a (thrombospondin, type I, domain containing 7A)
- Tmem170b (transmembrane protein 170B)
- Tmem263 (transmembrane protein 263)
- Tnik (TRAF2 and NCK interacting kinase)
- Togaram1 (TOG array regulator of axonemal microtubules 1)
- Trim32 (tripartite motif-containing 32)
- Trmt10a (tRNA methyltransferase 10A)
- Txnl1 (thioredoxin-like 1)
- Ube2d3 (ubiquitin-conjugating enzyme E2D 3)
- Ube3a (ubiquitin protein ligase E3A)
- Unc5d (unc-5 netrin receptor D)
- Unc80 (unc-80, NALCN activator)
- Usf3 (upstream transcription factor family member 3)
- Vti1a (vesicle transport through interaction with t-SNAREs 1A)
- Wasf1 (WASP family, member 1)
- Xrn1 (5'-3' exoribonuclease 1)
- Zbtb18 (zinc finger and BTB domain containing 18)
- Zhx3 (zinc fingers and homeoboxes 3)
- Zic2 (zinc finger protein of the cerebellum 2)

microRNA family: miR-505-3p.2
